Organism: Homo sapiens
Source: miEAA, miRTarBase mature

microRNAs (4):
hsa-miR-125b-5p, hsa-miR-34a-5p, hsa-miR-484, hsa-miR-16-5p

microRNA set: DHX38
